symbiont cell surface
Homo sapiens, Gene Ontology annotations

The cell surface of a secondary, endosymbiont organism with which the first organism is interacting. The symbiont is defined as the smaller of the organisms involved in a symbiotic interaction.

Identifier: GO:0106139
Synonyms: endosymbiont cell surface
Parent terms: is a other organism part
Aspect: cellular component
Evidence codes: IDA direct assay; IEA electronic annotation

Genes annotated directly (20):
- C1QA (complement C1q A chain): is active in, IDA PMID:34155115
- C1QB (complement C1q B chain): is active in, IDA PMID:34155115
- C1QC (complement C1q C chain): is active in, IDA PMID:34155115
- C1R (complement C1r): is active in, IDA PMID:34155115
- C1S (complement C1s): is active in, IDA PMID:34155115
- C2 (complement C2): is active in, IDA PMID:6602833 | located in, IEA
- C3 (complement C3): is active in, IDA PMID:3653927; IDA PMID:3897448; IDA PMID:6903192; IDA PMID:833545; 1 more
- C4A (complement C4A (Chido/Rodgers blood group)): is active in, IDA PMID:8538770
- C4B (complement C4B (Chido/Rodgers blood group)): is active in, IDA PMID:8538770 | located in, IDA (part of cell surface) PMID:22333221
- CFB (complement factor B): is active in, IDA PMID:30643019 | located in, IEA
- CFH (complement factor H): located in, IDA PMID:23332154
- FCN1 (ficolin 1): is active in, IDA PMID:16116205
- FCN2 (ficolin 2): is active in, IDA PMID:25344472
- FCN3 (ficolin 3): is active in, IDA PMID:26133042
- GBP1 (guanylate binding protein 1): is active in, IDA PMID:29144452; IDA PMID:29233899; IDA PMID:32510692; IDA PMID:32581219
- GBP5 (guanylate binding protein 5): is active in, IEA
- GZMK (granzyme K): is active in, IDA PMID:24711407; IDA PMID:39914456
- MASP1 (MBL associated serine protease 1): is active in, IDA PMID:22966085
- MASP2 (MBL associated serine protease 2): is active in, IDA PMID:22966085
- MBL2 (mannose binding lectin 2): is active in, IDA PMID:22966085; IDA PMID:2573758; IDA PMID:8082295
